PMC5364060-NIHMS808256-supplement-supp table1.xlsx-EG1 Pathways Down - Genes-Myogenesis
Homo sapiens, Enrichr library Rummagene signatures

Study: PMC5364060
Set type: gene sets mined from supplementary tables of open-access papers
Resource: https://rummagene.com/

Labelled down (33):
- CLU (clusterin)
- VIPR1 (vasoactive intestinal peptide receptor 1)
- SPDEF (SAM pointed domain containing ETS transcription factor)
- SCHIP1 (schwannomin interacting protein 1)
- NQO1 (NAD(P)H quinone dehydrogenase 1)
- CNN3 (calponin 3)
- RB1 (RB transcriptional corepressor 1)
- HSPB2 (heat shock protein family B (small) member 2)
- CHRNG (cholinergic receptor nicotinic gamma subunit)
- DES (desmin)
- FXYD1 (FXYD domain containing ion transport regulator 1)
- STC2 (stanniocalcin 2)
- SPEG (striated muscle enriched protein kinase)
- CDKN1A (cyclin dependent kinase inhibitor 1A)
- PKIA (cAMP-dependent protein kinase inhibitor alpha)
- ITGB5 (integrin subunit beta 5)
- COL4A2 (collagen type IV alpha 2 chain)
- MYOZ1 (myozenin 1)
- EFS (embryonal Fyn-associated substrate)
- TNNT3 (troponin T3, fast skeletal type)
- CHRNB1 (cholinergic receptor nicotinic beta 1 subunit)
- MYL11 (myosin light chain 11)
- PLXNB2 (plexin B2)
- KLF5 (KLF transcription factor 5)
- CACNA1H (calcium voltage-gated channel subunit alpha1 H)
- MYBPH (myosin binding protein H)
- FGF2 (fibroblast growth factor 2)
- GSN (gelsolin)
- DMPK (DM1 protein kinase)
- PPP1R3C (protein phosphatase 1 regulatory subunit 3C)
- APOD (apolipoprotein D)
- HDAC5 (histone deacetylase 5)
- GNAO1 (G protein subunit alpha o1)
